Organism: Homo sapiens
Source: Harmonizome dataset CTD Gene-Chemical Interactions
Set type: chemical
Association: gene-chemical associations by manual literature curation
Measurement: association by literature curation

Genes (10):
- CYP1B1 (cytochrome P450 family 1 subfamily B member 1)
- IL6 (interleukin 6)
- CYP19A1 (cytochrome P450 family 19 subfamily A member 1)
- IL2 (interleukin 2)
- TNF (tumor necrosis factor)
- CYP17A1 (cytochrome P450 family 17 subfamily A member 1)
- IL1B (interleukin 1 beta)
- BCHE (butyrylcholinesterase)
- IL10 (interleukin 10)
- IFNG (interferon gamma)

Set: Gonadal Steroid Hormones
Link: http://ctdbase.org/detail.go?type=chem&acc=D012739
